Organism: Homo sapiens
Source: Enrichr library Orphanet Augmented 2021
Set type: genes associated with a disease
Resource: http://www.orphadata.org/

Genes (101):
ACD ATAD3B ATRIP ATXN7L2 BRAT1 C1orf159 CDK5RAP1 CHTF18 CPSF4 CXXC1 DDX11 DDX12P DDX39A DPH7 DUS3L E2F4 FANCG FBXL6 FLAD1 FOXRED1 GCDH GTPBP3 HAUS5 HAUS7 INTS11
IRF3 KIF22 KLHDC4 KMT5C KRI1 LIG1 LSM7 MAP4K1 MCM5 MCM7 METTL17 MIIP MTFP1 MUTYH NCAPH2 NDOR1 NEK8 NELFA NOC4L NOL12 NOP2 NPRL2 NR2C2AP NSUN5 NSUN5P2
NT5C NUDT1 NUP85 PASK PAXX PEX16 PIDD1 PIH1D1 PNKP POLD1 POLM PPAN PPP1R35 PUS1 QTRT1 RAD9A RBM10 RCE1 RFXANK RHOT2 RPS6KB2 RRP9 SAP25 SARS2 SGF29
SNRPA SPOUT1 TACC3 TAFAZZIN TARBP2 TEDC1 THOC6 TMCO6 TOE1 TOP3B TOR2A TRABD TRAF2 TRMT1 TRMT2A TSEN54 TTC31 TUT1 UBE2I WDR83 WRAP53 WRAP73 XRCC3 YJU2 YJU2B
ZBTB48

Set: MUTYH-related attenuated familial adenomatous polyposis ORPHA:247798
